Disease: primary ciliary dyskinesia 34
Species: Homo sapiens
Database: Rat Genome Database disease ontology annotations
Description: A primary ciliary dyskinesia that is characterized by autosomal recessive inheritance with childhood onset of recurrent sinopulmonary infections and male infertility and has material basis in homozygous mutation in the DNAJB13 gene on chromosome 11q13.
Identifier: DOID:0110610
Synonyms: CILD34; CILIARY DYSKINESIA, PRIMARY, 34, WITHOUT SITUS INVERSUS
Parent terms: is a primary ciliary dyskinesia
Evidence codes: IAGP association of genotype and phenotype

Genes annotated directly (1):
- DNAJB13 (DnaJ heat shock protein family (Hsp40) member B13): IAGP from ClinVar; IAGP from OMIM; IAGP from ClinVar PMID:25741868; 1 more
